Transitional memory cell, Lymph
Homo sapiens, CellMarker 2.0

Papers: Different human resting memory CD4 + T cell subsets show similar low inducibility of latent HIV-2 proviruses. Science translational medicine 2020 (PMID 31996465)
Tissue: Lymph
Condition: normal

Marker genes (2):
- CD27 (CD27 molecule): experiment (PMID 31996465)
- CD45RO: experiment (PMID 31996465)
